persistent hyperplastic primary vitreous
Xenopus tropicalis, Alliance of Genome Resources disease annotations

A developmental vitreous disease that is characterized by leukocoria, strabismus and vision loss, caused by failure of primary vitreous and hyaloid vasculature to regress during embryological development.

Identifier: DOID:0060282
Synonyms: persistent fetal vasculature syndrome; persistent hyaloid arteries; Persistent Hyaloid Artery; persistent hyaloid vasculature; persistent hyaloid vasculatures
Parent terms: is a Eye Abnormalities; is a vitreous disease
Evidence codes: IEA electronic annotation

Associated genes (2):
- atoh7 (atonal bHLH transcription factor 7): implicated via orthology, IEA based on ATOH7 (Hsa)
- pdgfb (platelet derived growth factor subunit B): implicated via orthology, IEA based on PDGFB (Hsa)
